# Chromosome 9

Organism: Homo sapiens
Source: miEAA, miRBase Chromosomes mature

microRNAs (124):
- hsa-let-7a-3p
- hsa-let-7a-5p
- hsa-let-7d-3p
- hsa-let-7d-5p
- hsa-let-7f-1-3p
- hsa-let-7f-5p
- hsa-miR-101-2-5p
- hsa-miR-101-3p
- hsa-miR-12117
- hsa-miR-12126
- hsa-miR-126-3p
- hsa-miR-126-5p
- hsa-miR-1299
- hsa-miR-1302
- hsa-miR-147a
- hsa-miR-181a-2-3p
- hsa-miR-181a-5p
- hsa-miR-181b-2-3p
- hsa-miR-181b-5p
- hsa-miR-199b-3p
- hsa-miR-199b-5p
- hsa-miR-204-3p
- hsa-miR-204-5p
- hsa-miR-219a-2-3p
- hsa-miR-219a-5p
- hsa-miR-219b-3p
- hsa-miR-219b-5p
- hsa-miR-2278
- hsa-miR-23b-3p
- hsa-miR-23b-5p
- hsa-miR-24-1-5p
- hsa-miR-24-3p
- hsa-miR-27b-3p
- hsa-miR-27b-5p
- hsa-miR-2861
- hsa-miR-3074-3p
- hsa-miR-3074-5p
- hsa-miR-31-3p
- hsa-miR-31-5p
- hsa-miR-3152-3p
- hsa-miR-3152-5p
- hsa-miR-3153
- hsa-miR-3154
- hsa-miR-32-3p
- hsa-miR-32-5p
- hsa-miR-3621
- hsa-miR-3651
- hsa-miR-3689a-3p
- hsa-miR-3689a-5p
- hsa-miR-3689b-3p
- hsa-miR-3689b-5p
- hsa-miR-3689c
- hsa-miR-3689d
- hsa-miR-3689e
- hsa-miR-3689f
- hsa-miR-3910
- hsa-miR-3911
- hsa-miR-3927-3p
- hsa-miR-3927-5p
- hsa-miR-3960
- hsa-miR-4289
- hsa-miR-4290
- hsa-miR-4291
- hsa-miR-4292
- hsa-miR-4473
- hsa-miR-4474-3p
- hsa-miR-4474-5p
- hsa-miR-4475
- hsa-miR-4476
- hsa-miR-4477a
- hsa-miR-4477b
- hsa-miR-4478
- hsa-miR-4479
- hsa-miR-4540
- hsa-miR-455-3p
- hsa-miR-455-5p
- hsa-miR-4665-3p
- hsa-miR-4665-5p
- hsa-miR-4667-3p
- hsa-miR-4667-5p
- hsa-miR-4668-3p
- hsa-miR-4668-5p
- hsa-miR-4669
- hsa-miR-4670-3p
- hsa-miR-4670-5p
- hsa-miR-4672
- hsa-miR-4673
- hsa-miR-4674
- hsa-miR-491-3p
- hsa-miR-491-5p
- hsa-miR-548au-3p
- hsa-miR-548au-5p
- hsa-miR-548aw
- hsa-miR-600
- hsa-miR-601
- hsa-miR-602
- hsa-miR-6081
- hsa-miR-6722-3p
- hsa-miR-6722-5p
- hsa-miR-6851-3p
- hsa-miR-6851-5p
- hsa-miR-6852-3p
- hsa-miR-6852-5p
- hsa-miR-6853-3p
- hsa-miR-6853-5p
- hsa-miR-6854-3p
- hsa-miR-6854-5p
- hsa-miR-6855-3p
- hsa-miR-6855-5p
- hsa-miR-6856-3p
- hsa-miR-6856-5p
- hsa-miR-6877-3p
- hsa-miR-6877-5p
- hsa-miR-7-1-3p
- hsa-miR-7-5p
- hsa-miR-7114-3p
- hsa-miR-7114-5p
- hsa-miR-7150
- hsa-miR-7702
- hsa-miR-8081
- hsa-miR-873-3p
- hsa-miR-873-5p
- hsa-miR-876-3p
- hsa-miR-876-5p
